# GO0004725 protein tyrosine phosphatase activity

Organism: Rattus norvegicus
Source: miEAA, miRWalk GO mature

microRNAs (4):
rno-miR-494-3p, rno-miR-290, rno-miR-21-5p, rno-miR-132-3p
